Sarcoma
Homo sapiens, miEAA, miRWalk Diseases mature

microRNAs (5):
hsa-miR-10b-5p, hsa-miR-206, hsa-miR-145-5p, hsa-miR-183-5p, hsa-miR-29a-3p
